Phenotype: small hippocampus
Species: Mus musculus
Database: Mouse Genome Informatics, Mammalian Phenotype annotations of single-gene genotypes
Description: reduced size of the deep lying structure of the cerebrum involved with memory storage and spatial navigation
Identifier: MP:0008283
Synonyms: decreased hippocampus size
Parent terms: is a abnormal hippocampus size
Child terms with annotated genes: decreased hippocampus volume (11); hippocampus atrophy (5)

Genes whose perturbation gives this phenotype (32):
- Pdcd6ip (programmed cell death 6 interacting protein): Pdcd6ip<tm1.2Adz>/Pdcd6ip<tm1.2Adz> PMID:27336173
- Zbtb18 (zinc finger and BTB domain containing 18): Zbtb18<tm1Haok>/Zbtb18<tm1Haok> PMID:19409883
- Bbs4 (Bardet-Biedl syndrome 4): Bbs4<tm1Vcs>/Bbs4<tm1Vcs> PMID:18032602
- Ncald (neurocalcin delta): Ncald<tm1.1(KOMP)Vlcg>/Ncald<tm1.1(KOMP)Vlcg> PMID:30853885
- Bbs1 (Bardet-Biedl syndrome 1): Bbs1<tm1Vcs>/Bbs1<tm1Vcs> PMID:18032602
- Chd7 (chromodomain helicase DNA binding protein 7): Chd7<Coa1>/Chd7<+> PMID:22658483
- Shank3 (SH3 and multiple ankyrin repeat domains 3): Shank3<tm2.2Yhj>/Shank3<tm2.2Yhj> PMID:27161151
- Hsf2 (heat shock factor 2): Hsf2<tm1Mmr>/Hsf2<tm1Mmr> PMID:12032072
- Ak8 (adenylate kinase 8): Ak8<Gt(OST16378)Lex>/Ak8<Gt(OST16378)Lex> PMID:21746835
- Clcn3 (chloride channel, voltage-sensitive 3): Clcn3<tm1Tjj>/Clcn3<tm1Tjj> PMID:11182090
- Lrrtm1 (leucine rich repeat transmembrane neuronal 1): Lrrtm1<tm1.1Jaru>/Lrrtm1<tm1.1Jaru> PMID:21818371
- Usp14 (ubiquitin specific peptidase 14): Usp14<ax-J>/Usp14<ax-J> PMID:7416502
- Mir199a-2 (microRNA 199a-2): Mir199a-2<tm1Kinn>/Mir199a-2<tm1Kinn> PMID:26344767
- Trim67 (tripartite motif-containing 67): Trim67<tm1.2Slgu>/Trim67<tm1.2Slgu> PMID:29911180
- Zbtb20 (zinc finger and BTB domain containing 20): Zbtb20<tm1Stoy>/Zbtb20<tm1Stoy> PMID:22689450
- Adcy3 (adenylate cyclase 3): Adcy3<tm1Drs>/Adcy3<tm1Drs> PMID:26868444
- Ube3b (ubiquitin protein ligase E3B): Ube3b<Gt(RRJ142)Byg>/Ube3b<Gt(RRJ142)Byg> PMID:23200864
- Ppp1r9b (protein phosphatase 1, regulatory subunit 9B): Ppp1r9b<tm1Jfe>/Ppp1r9b<tm1Jfe> PMID:10922077
- inad: inad/inad PMID:15859351
- Otx1 (orthodenticle homeobox 1): Otx1<tm1Sia>/Otx1<tm1Sia> PMID:9077465
- Mboat7 (membrane bound O-acyltransferase domain containing 7): Mboat7<tm1Arai>/Mboat7<tm1Arai> PMID:23097495
- Bbs2 (Bardet-Biedl syndrome 2): Bbs2<tm1Vcs>/Bbs2<tm1Vcs> PMID:18032602
- Sox11 (SRY (sex determining region Y)-box 11): Sox11<tm1.2Llei>/Sox11<tm1.2Llei> PMID:23483698
- Rps7 (ribosomal protein S7): Rps7<Zma>/Rps7<+> PMID:23382688
- Cdk5rap2 (CDK5 regulatory subunit associated protein 2): Cdk5rap2<an>/Cdk5rap2<an> PMID:20460369
- Arfgef1 (ARF guanine nucleotide exchange factor 1): Arfgef1<Gt(CSH465)Byg>/Arfgef1<Gt(CSH465)Byg> PMID:28414797
- Mkks (McKusick-Kaufman syndrome): Mkks<tm1Vcs>/Mkks<tm1Vcs> PMID:18032602
- Kptn (kaptin): Kptn<tm1a(EUCOMM)Wtsi>/Kptn<tm1a(EUCOMM)Wtsi> PMID:37437211
- Arl6 (ADP-ribosylation factor-like 6): Arl6<tm2Vcs>/Arl6<tm2Vcs> PMID:22139371
- Kif4 (kinesin family member 4): Kif4<em1Noh>/Y PMID:36482480
- Efhc1 (EF-hand domain (C-terminal) containing 1): Efhc1<tm1Kzy>/Efhc1<tm1Kzy> PMID:19147686
- Bbs7 (Bardet-Biedl syndrome 7): Bbs7<tm1Vcs>/Bbs7<tm1Vcs> PMID:23572516

Further genes annotated to more specific terms (13):
Bdnf, Bicd2, Cplx2, Dyrk1a, Eef1d, Foxg1, Gmnc, Immt, Nr2f1, Slc6a8, Tcf4, Trappc9, Zdhhc17
